# 22Q11 Partial Monosomy Syndrome

Organism: Homo sapiens
Source: Harmonizome dataset DisGeNET Gene-Disease Associations
Set type: disease
Association: gene-disease associations curated from genetic association studies
Measurement: genetic association by data aggregation from genome-wide association and other genetic association studies

Genes (11):
- ARVCF (ARVCF delta catenin family member)
- COMT (catechol-O-methyltransferase)
- GNB1L (G protein subunit beta 1 like)
- GP1BB (glycoprotein Ib platelet subunit beta)
- HIRA (histone cell cycle regulator)
- JMJD1C (jumonji domain containing 1C)
- PI4KA (phosphatidylinositol 4-kinase alpha)
- RREB1 (ras responsive element binding protein 1)
- SEC24C (SEC24 homolog C, COPII component)
- TBX1 (T-box transcription factor 1)
- UFD1 (ubiquitin recognition factor in ER associated degradation 1)

Link: https://www.disgenet.org/browser/0/1/0/C3266101
